Organism: Homo sapiens
Source: Harmonizome dataset DisGeNET Gene-Disease Associations
Set type: disease
Association: gene-disease associations curated from genetic association studies
Measurement: genetic association by data aggregation from genome-wide association and other genetic association studies

Genes (129):
- SMIM10L2B (small integral membrane protein 10 like 2B)
- TNC (tenascin C)
- SIRT1 (sirtuin 1)
- PRRT2 (proline rich transmembrane protein 2)
- TYMP (thymidine phosphorylase)
- LBR (lamin B receptor)
- FHL1 (four and a half LIM domains 1)
- IRF4 (interferon regulatory factor 4)
- GHR (growth hormone receptor)
- CLDN11 (claudin 11)
- PIK3CA (phosphatidylinositol-4,5-bisphosphate 3-kinase catalytic subunit alpha)
- CDKN2B (cyclin dependent kinase inhibitor 2B)
- CRK (CRK proto-oncogene, adaptor protein)
- HOXC4 (homeobox C4)
- TAC1 (tachykinin precursor 1)
- PI3 (peptidase inhibitor 3)
- MLANA (melan-A)
- MAPK3 (mitogen-activated protein kinase 3)
- INPP5A (inositol polyphosphate-5-phosphatase A)
- CLDN7 (claudin 7)
- STAT3 (signal transducer and activator of transcription 3)
- MMP12 (matrix metallopeptidase 12)
- VIM (vimentin)
- ENDOV (endonuclease V)
- TP53 (tumor protein p53)
- UBA5 (ubiquitin like modifier activating enzyme 5)
- CDKN2A (cyclin dependent kinase inhibitor 2A)
- PDCD4 (programmed cell death 4)
- HRAS (HRas proto-oncogene, GTPase)
- HK2 (hexokinase 2)
- AQP3 (aquaporin 3 (Gill blood group))
- CYP24A1 (cytochrome P450 family 24 subfamily A member 1)
- CD40LG (CD40 ligand)
- SCO2 (synthesis of cytochrome C oxidase 2)
- PPP5C (protein phosphatase 5 catalytic subunit)
- MKI67 (marker of proliferation Ki-67)
- SDHD (succinate dehydrogenase complex subunit D)
- IVL (involucrin)
- PTGS2 (prostaglandin-endoperoxide synthase 2)
- AHSA1 (activator of HSP90 ATPase activity 1)
- FGFR3 (fibroblast growth factor receptor 3)
- TLR7 (toll like receptor 7)
- XPA (XPA, DNA damage recognition and repair factor)
- MAL (mal, T cell differentiation protein (MAL blood group))
- TLR8 (toll like receptor 8)
- RNF19A (ring finger protein 19A, RBR E3 ubiquitin protein ligase)
- TYR (tyrosinase)
- PRKCB (protein kinase C beta)
- GSTM1 (glutathione S-transferase mu 1)
- FLG (filaggrin)
- VDR (vitamin D receptor)
- CDKN1A (cyclin dependent kinase inhibitor 1A)
- FAP (fibroblast activation protein alpha)
- GRAP2 (GRB2 related adaptor protein 2)
- ZMPSTE24 (zinc metallopeptidase STE24)
- SMARCA2 (SWI/SNF related BAF chromatin remodeling complex subunit ATPase 2)
- PLD2 (phospholipase D2)
- LIG4 (DNA ligase 4)
- TLR4 (toll like receptor 4)
- CDK4 (cyclin dependent kinase 4)
- AK2 (adenylate kinase 2)
- CD274 (CD274 molecule)
- TXNDC5 (thioredoxin domain containing 5)
- SSTR2 (somatostatin receptor 2)
- MSH2 (mutS homolog 2)
- RPS6KA5 (ribosomal protein S6 kinase A5)
- MCM2 (minichromosome maintenance complex component 2)
- H2AX (H2A.X variant histone)
- BRAF (B-Raf proto-oncogene, serine/threonine kinase)
- FASLG (Fas ligand)
- AIMP2 (aminoacyl tRNA synthetase complex interacting multifunctional protein 2)
- AIM2 (absent in melanoma 2)
- SSTR1 (somatostatin receptor 1)
- PCNA (proliferating cell nuclear antigen)
- MC1R (melanocortin 1 receptor)
- CTNND1 (catenin delta 1)
- SST (somatostatin)
- ITGB4 (integrin subunit beta 4)
- ABCB6 (ATP binding cassette subfamily B member 6 (LAN blood group))
- XPC (XPC complex subunit, DNA damage recognition and repair factor)
- MIB1 (MIB E3 ubiquitin protein ligase 1)
- AK3 (adenylate kinase 3)
- MAPK1 (mitogen-activated protein kinase 1)
- MAPK14 (mitogen-activated protein kinase 14)
- CKS1B (CDC28 protein kinase regulatory subunit 1B)
- EGF (epidermal growth factor)
- PPT1 (palmitoyl-protein thioesterase 1)
- COL17A1 (collagen type XVII alpha 1 chain)
- MMUT (methylmalonyl-CoA mutase)
- CFH (complement factor H)
- PLXNA2 (plexin A2)
- AR (androgen receptor)
- MMP2 (matrix metallopeptidase 2)
- KRT72 (keratin 72)
- PRKCA (protein kinase C alpha)
- KRT17 (keratin 17)
- AK1 (adenylate kinase 1)
- BCL2 (BCL2 apoptosis regulator)
- MYC (MYC proto-oncogene, bHLH transcription factor)
- MMP3 (matrix metallopeptidase 3)
- PEBP1 (phosphatidylethanolamine binding protein 1)
- FOXP3 (forkhead box P3)
- AHR (aryl hydrocarbon receptor)
- RPE65 (retinoid isomerohydrolase RPE65)
- TNF (tumor necrosis factor)
- PTTG1 (PTTG1 regulator of sister chromatid separation, securin)
- SLC24A4 (solute carrier family 24 member 4)
- KNSTRN (kinetochore localized astrin (SPAG5) binding protein)
- BCAR1 (BCAR1 scaffold protein, Cas family member)
- POLDIP2 (DNA polymerase delta interacting protein 2)
- EGFR (epidermal growth factor receptor)
- LMNA (lamin A/C)
- MMP1 (matrix metallopeptidase 1)
- SMIM10L2A (small integral membrane protein 10 like 2A)
- TMC8 (transmembrane channel like 8)
- CFB (complement factor B)
- TNFSF10 (TNF superfamily member 10)
- ERCC1 (ERCC excision repair 1, endonuclease non-catalytic subunit)
- CSE1L (chromosome segregation 1 like)
- SLC2A1 (solute carrier family 2 member 1)
- MT-CO2 (mitochondrially encoded cytochrome c oxidase II)
- KRT16 (keratin 16)
- SMAD4 (SMAD family member 4)
- CLDN1 (claudin 1)
- CD200 (CD200 molecule)
- CCL27 (C-C motif chemokine ligand 27)
- PPARA (peroxisome proliferator activated receptor alpha)
- AK4 (adenylate kinase 4)
- TP53BP1 (tumor protein p53 binding protein 1)

Set: Actinic Keratosis
Link: https://www.disgenet.org/browser/0/1/0/C0022602
